ATP biosynthetic process (GO:0006754)
Caenorhabditis elegans, WormEnrichr library GO Biological Process GeneRIF

Set type: genes linked to the term through PubMed papers that mention both

Genes (13):
- ced-7 (ABC transporter ced-7;ABC transporter domain-containing protein)
- cep-1 (Transcription factor cep-1)
- daf-16 (Forkhead box protein O)
- dlk-1 (Mitogen-activated protein kinase kinase kinase dlk-1)
- dpy-26 (Condensin complex subunit dpy-26)
- dpy-27 (Chromosome condensation protein dpy-27)
- dpy-28 (Condensin complex subunit 1)
- eff-1 (Protein kinase domain-containing protein)
- haf-4 (ABC-type antigen peptide transporter)
- let-7 (ncRNA)
- mei-1 (Meiotic spindle formation protein mei-1)
- pgp-12 (P-GlycoProtein related)
- smcl-1 (Structural maintenance of chromosomes-like protein 1)
